Organism: Drosophila melanogaster
Source: Alliance of Genome Resources curated wild-type expression

Genes expressed here (1):
- dsx (doublesex): (adult stage, in situ reporter) PMID:24991959

Further genes annotated to more specific terms (9):
- ase (asense)
- gt (giant)
- ds (dachsous)
- croc (crocodile)
- ptc (patched)
- NaCP60E (Na channel protein 60E)
- vvl (ventral veins lacking)
- cnc (cap-n-collar)
- Wnt2 (Wnt oncogene analog 2)

Structure: haustellum
Cylindrical membranous tube that is the medial part of the proboscis, located between the rostrum and distiproboscis. It contains the labrum and prementum, among other structures.
Identifier: FBbt:00004541
Synonyms: mediproboscis
Parent terms: is a multicellular structure; part of proboscis
Child terms with annotated genes: labrum (8); mentum (1)
